AICDA (Homo sapiens): relations recorded in curated interaction databases

AICDA interacts with ACTG1 (BioGRID) [PMID 23277564]; AHSA1 (IntAct) [PMID 22085931]; APP (BioGRID) [PMID 21244100, 21832049]; BAG2 (IntAct) [PMID 22085931]; CCT4 (IntAct) [PMID 22085931]; CCT6A (IntAct) [PMID 22085931]; CCT7 (BioGRID) [PMID 23277564]; CPSF3 (BioGRID) [PMID 23277564]; CTNNBL1 (BioGRID) [PMID 21385873, 23277564, 34983926]; DAZAP2 (BioGRID) [PMID 23277564]; DDX19B (BioGRID) [PMID 23277564]; DDX21 (BioGRID) [PMID 23277564]; DIS3 (BioGRID) [PMID 21255825]; DNAJA1 (IntAct) [PMID 22085931]; DNAJA2 (IntAct) [PMID 22085931]; DNAJA3 (IntAct) [PMID 22085931]; DNAJA4 (IntAct) [PMID 22085931]; EEF1A1 (BioGRID) [PMID 23277564]; EIF2D (BioGRID) [PMID 23277564]; EP300 (BioGRID) [PMID 33742100]; EXOSC1 (IntAct/BioGRID) [PMID 21255825]; EXOSC10 (BioGRID) [PMID 21255825, 34983926]; EXOSC2 (IntAct/BioGRID) [PMID 21255825, 34983926]; EXOSC3 (IntAct/BioGRID) [PMID 21255825]; EXOSC4 (IntAct/BioGRID) [PMID 21255825].
AICDA interacts with EXOSC5 (IntAct/BioGRID) [PMID 21255825]; EXOSC6 (IntAct/BioGRID) [PMID 21255825]; EXOSC7 (IntAct/BioGRID) [PMID 21255825]; EXOSC8 (IntAct/BioGRID) [PMID 21255825]; EXOSC9 (BioGRID) [PMID 21255825]; FEN1 (BioGRID) [PMID 23277564]; GADD45A (IntAct) [PMID 21722948]; HAUS4 (BioGRID) [PMID 23277564]; HERPUD2 (BioGRID) [PMID 23277564]; HNRNPA0 (BioGRID) [PMID 23277564]; HNRNPM (BioGRID) [PMID 23277564, 34983926]; HNRNPU (BioGRID) [PMID 34983926]; HSP90AA1 (IntAct/BioGRID) [PMID 22085931, 34983926]; HSP90AB1 (IntAct/BioGRID) [PMID 22085931, 34983926]; HSPA5 (BioGRID) [PMID 23277564]; HSPA8 (IntAct) [PMID 22085931]; IER5 (BioGRID) [PMID 23277564]; KPNA1 (IntAct/DIP/BioGRID) [PMID 19412186, 21385873]; KPNA2 (BioGRID) [PMID 19412186, 34983926]; KPNA3 (IntAct/DIP) [PMID 19412186]; KPNA4 (BioGRID) [PMID 19412186]; KPNA5 (IntAct/DIP) [PMID 19412186]; KPNB1 (BioGRID) [PMID 23277564]; MSH2 (BioGRID) [PMID 34983926]; MSH6 (BioGRID) [PMID 34983926].
AICDA interacts with NEDD4L (BioGRID) [PMID 19953087]; NUP93 (BioGRID) [PMID 23277564]; P4HA2 (IntAct/BioGRID) [PMID 30021884]; PCNA (BioGRID) [PMID 21255825]; PGAM1 (BioGRID) [PMID 23277564]; PPP2R1A (BioGRID) [PMID 23277564]; PRKACA (IntAct/DIP/BioGRID) [PMID 16251902, 16387847]; PRKAR1A (IntAct/DIP) [PMID 16387847]; PRKDC (BioGRID) [PMID 15634916, 34983926]; PSME3 (BioGRID) [PMID 22042974]; PTBP1 (BioGRID) [PMID 34983926]; RAD51 (BioGRID) [PMID 23277564]; RBM39 (BioGRID) [PMID 23277564]; RNF126 (BioGRID) [PMID 23277564]; RPA1 (BioGRID/HPRD) [PMID 16251902, 23277564]; RRM2B (BioGRID) [PMID 23277564]; RTCB (BioGRID) [PMID 23277564]; SUPT5H (BioGRID) [PMID 34983926]; TAF1 (BIND) [PMID 12808131]; TCP1 (IntAct) [PMID 22085931]; TDG (IntAct) [PMID 21722948]; TRIM28 (BioGRID) [PMID 34983926]; TUBB4B (BioGRID) [PMID 15634916]; UBE2L3 (BioGRID) [PMID 23277564]; UCHL1 (BioGRID) [PMID 34983926].
AICDA interacts with UCHL5 (BioGRID) [PMID 34983926]; USP10 (BioGRID) [PMID 34983926]; USP14 (BioGRID) [PMID 34983926]; USP15 (BioGRID) [PMID 34983926]; USP7 (BioGRID) [PMID 34983926]; XPO1 (IntAct/DIP/BioGRID) [PMID 19412186]; XRN2 (BioGRID) [PMID 23277564]; YWHAH (BioGRID) [PMID 34983926]; ZMIZ2 (BioGRID) [PMID 23277564].